GO term: cellular response to bacterial lipopeptide
Species: Xenopus tropicalis
Database: Gene Ontology annotations
Description: Any process that results in a change in state or activity of a cell (in terms of movement, secretion, enzyme production, gene expression, etc.) as a result of a bacterial lipopeptide stimulus.
Identifier: GO:0071221
Parent terms: is a response to bacterial lipopeptide; is a cellular response to bacterial lipoprotein
Aspect: biological process
Evidence codes: IBA biological aspect of ancestor

Genes annotated directly (3):
- LOC100495326: involved in, IBA
- tlr1 (toll-like receptor 1): involved in, IBA
- tlr6 (toll like receptor 6): involved in, IBA
